# RTCB

Organism: Homo sapiens
Source: miEAA, NPInter mature

microRNAs (10):
hsa-miR-129-5p, hsa-miR-130a-3p, hsa-miR-135a-5p, hsa-miR-135b-3p, hsa-miR-23a-3p, hsa-miR-23b-3p, hsa-miR-23c, hsa-miR-300, hsa-miR-338-3p, hsa-miR-381-3p
